Organism: Bos taurus
Source: Gene Ontology annotations
Aspect: biological process
Evidence codes: IBA biological aspect of ancestor; IEA electronic annotation; ISS sequence or structural similarity

Genes annotated directly (6):
- ENPP2 (ectonucleotide pyrophosphatase/phosphodiesterase 2): involved in, ISS; IBA; IEA
- GDPD3 (glycerophosphodiester phosphodiesterase domain containing 3): involved in, IEA
- PLA2G15 (phospholipase A2 group XV): involved in, ISS
- PLA2G4A (phospholipase A2 group IVA): involved in, ISS
- PLA2G7 (phospholipase A2 group VII): involved in, ISS
- PNPLA7 (patatin like phospholipase domain containing 7): involved in, IEA

GO term: phosphatidylcholine catabolic process
The chemical reactions and pathways resulting in the breakdown of phosphatidylcholines, any of a class of glycerophospholipids in which the phosphatidyl group is esterified to the hydroxyl group of choline.
Identifier: GO:0034638
Synonyms: phosphatidylcholine breakdown; phosphatidylcholine catabolism; phosphatidylcholine degradation
Parent terms: is a phosphatidylcholine metabolic process; is a glycerophospholipid catabolic process
